lipoid nephrosis
Caenorhabditis elegans, Alliance of Genome Resources disease annotations

A kidney disease with no or minimal histological glomerular changes on light microscopy and with no immune deposits. It is characterized by lipid accumulation in the epithelial cells of KIDNEY TUBULES and in the URINE. Patients usually show NEPHROTIC SYNDROME indicating the presence of PROTEINURIA with accompanying EDEMA.

Identifier: DOID:10966
Synonyms: Glomerulopathies, Minimal Change; Idiopathic Minimal Change Nephrotic Syndrome; Lipoid Nephroses; Minimal Change Disease; Minimal Change Diseases; Minimal Change Glomerulonephritides
Parent terms: is a nephrotic syndrome; is a nephrosis; is a glomerulonephritis
Evidence codes: IEA electronic annotation

Associated genes (8):
- F46A8.8 (Galectin): marker via orthology, IEA based on Lgals1 (Rno)
- F49F1.18 (Galectin): marker via orthology, IEA based on Lgals1 (Rno)
- sta-1 (Signal transducer and activator of transcription 1): implicated via orthology, IEA based on STAT6 (Hsa)
- C27C7.5 (Galectin): marker via orthology, IEA based on Lgals1 (Rno)
- F46A8.4 (Galectin): marker via orthology, IEA based on Lgals1 (Rno)
- F49F1.9 (Galectin): marker via orthology, IEA based on Lgals1 (Rno)
- F46A8.5 (Galectin): marker via orthology, IEA based on Lgals1 (Rno)
- F49F1.10 (Galectin): marker via orthology, IEA based on Lgals1 (Rno)
